decreased elongated spermatid number
Mus musculus, Mouse Genome Informatics, Mammalian Phenotype annotations of single-gene genotypes

reduced numbers of elongated spermatids

Identifier: MP:0014636
Synonyms: reduced late spermatid numbers
Parent terms: is a abnormal elongated spermatid morphology; is a decreased spermatid number

Genes whose perturbation gives this phenotype (49):
- Adad2 (adenosine deaminase domain containing 2): Adad2<em3(IMPC)J>/Adad2<em3(IMPC)J> PMID:32665638
- Agbl5 (ATP/GTP binding protein-like 5): Agbl5<tm1.2Ics>/Agbl5<tm1.2Ics> PMID:30635446
- Agpat1 (1-acylglycerol-3-phosphate O-acyltransferase 1): Agpat1<tm1Garg>/Agpat1<tm1Garg> PMID:28973305
- Brme1 (break repair meiotic recombinase recruitment factor 1): Brme1<em1Zhal>/Brme1<em1Zhal> PMID:32463460
- Cadm1 (cell adhesion molecule 1): Cadm1<tm1Momo>/Cadm1<tm1Momo> PMID:18055550
- Cfap58 (cilia and flagella associated protein 58): Cfap58<em1Fzh>/Cfap58<em1Fzh> PMID:32791035
- Cib4 (calcium and integrin binding family member 4): Cib4<em1Osb>/Cib4<em1Osb> PMID:32430498
- Cnot7 (CCR4-NOT transcription complex, subunit 7): Cnot7<tm1Tno>/Cnot7<tm1Tno> PMID:15107851
- Cyp19a1 (cytochrome P450, family 19, subfamily a, polypeptide 1): Cyp19a1<tm1Esi>/Cyp19a1<tm1Esi> PMID:10393934
- Dnaja1 (DnaJ heat shock protein family (Hsp40) member A1): Dnaja1<tm1Kate>/Dnaja1<tm1Kate> PMID:15660130
- Drc7 (dynein regulatory complex subunit 7): Drc7<tm1.1Osb>/Drc7<tm1.1Osb> PMID:31961863
- Dynlt2b (dynein light chain Tctex-type 2B): Dynlt2b<em1Ktmr>/Dynlt2b<em1Ktmr> PMID:39827215
- Fbxo24 (F-box protein 24): Fbxo24<em1Syu>/Fbxo24<em1Syu> PMID:38470475
- Fshr (follicle stimulating hormone receptor): Fshr<tm1Saco>/Fshr<tm1Saco> PMID:10775161; Fshr<tm1Saco>/Fshr<tm1Saco> PMID:11466221
- Ghr (growth hormone receptor): Ghr<tm1Jjk>/Ghr<tm1Jjk> PMID:12185100
- Gmnc (geminin coiled-coil domain containing): Gmnc<tm1.1Strc>/Gmnc<tm1.1Strc> PMID:26933123
- Gtf2a1 (general transcription factor II A, 1): Gtf2a1<tm1.1Jjdh>/Gtf2a1<tm1.1Jjdh> PMID:24176642
- H3f4 (H3.4 histone, cluster member): H3f4<em1Osb>/H3f4<em1Osb> PMID:28099840
- Hspa4 (heat shock protein family A (Hsp70) member 4): Hspa4<tm1Imad>/Hspa4<tm1Imad> PMID:21487003
- Hspbp1 (HSPA (heat shock 70kDa) binding protein, cytoplasmic cochaperone 1): Hspbp1<tm1Jhoh>/Hspbp1<tm1Jhoh> PMID:24899640
- Ip6k1 (inositol hexaphosphate kinase 1): Ip6k1<tm1.1Snyd>/Ip6k1<tm1.1Snyd> PMID:18268345
- Katnal1 (katanin p60 subunit A-like 1): Katnal1<1H>/Katnal1<1H> PMID:22654668
- Kcng4 (potassium voltage-gated channel, subfamily G, member 4): Kcng4<tm1(KOMP)Vlcg>/Kcng4<tm1(KOMP)Vlcg> PMID:27677211
- Kdm3a (lysine (K)-specific demethylase 3A): Kdm3a<Gt(YHA186)Byg>/Kdm3a<Gt(YHA186)Byg> PMID:17943087
- Lhb (luteinizing hormone beta): Lhb<tm1Kmr>/Lhb<tm1Kmr> PMID:17350160
- Lipe (lipase E, hormone sensitive type): Lipe<tm1Gam>/Lipe<tm1Gam> PMID:11564684
- Mov10l1 (Mov10 like RISC complex RNA helicase 1): Mov10l1<tm1.2Eno>/Mov10l1<tm1.2Eno> PMID:20547853
- Npepps (aminopeptidase puromycin sensitive): Npepps<goku>/Npepps<goku> PMID:11376114
- Orai1 (ORAI calcium release-activated calcium modulator 1): Orai1<Gt(XL922)Byg>/Orai1<Gt(XL922)Byg> PMID:26969191
- Poc1b (POC1 centriolar protein B): Poc1b<em1Xjzha>/Poc1b<em1Xjzha> PMID:37070736
- Ppp1cc (protein phosphatase 1 catalytic subunit gamma): Ppp1cc<tm1Var>/Ppp1cc<tm1Var> PMID:17301292
- Prdm9 (PR domain containing 9): Prdm9<M1045Lja>/Prdm9<+> PMID:22258617
- Rbmxl2 (RNA binding motif protein, X-linked-like 2): Rbmxl2<tm1.2Dell>/Rbmxl2<tm1.2Dell> PMID:30674417
- repro21: repro21/repro21
- Rfx2 (regulatory factor X, 2 (influences HLA class II expression)): Rfx2<tm1Hncs>/Rfx2<tm1Hncs> PMID:26853561
- Rnf216 (ring finger protein 216): Rnf216<tm1b(EUCOMM)Wtsi>/Rnf216<tm1b(EUCOMM)Wtsi> PMID:30649198
- Sbf1 (SET binding factor 1): Sbf1<tm1Mlc>/Sbf1<tm1Mlc> PMID:11994405
- Sec23ip (Sec23 interacting protein): Sec23ip<tm1.1Katn>/Sec23ip<tm1.1Katn> PMID:21640725
- Sgo2a (shugoshin 2A): Sgo2a<Gt(D025B05)Wrst>/Sgo2a<Gt(D025B05)Wrst> PMID:18765791
- Sox30 (SRY (sex determining region Y)-box 30): Sox30<em1Laye>/Sox30<em1Laye> PMID:29866902
- Sox8 (SRY (sex determining region Y)-box 8): Sox8<tm1Mkob>/Sox8<tm1Mkob> PMID:18342849
- Spag4 (sperm associated antigen 4): Spag4<tm1(KOMP)Mbp>/Spag4<tm1(KOMP)Mbp> PMID:26621829; Spag4<tm1(KOMP)Mbp>/Spag4<tm1(KOMP)Mbp> PMID:29663073
- Spdya (speedy/RINGO cell cycle regulator family, member A): Spdya<tm1.1Klad>/Spdya<tm1.1Klad> PMID:28031483
- Sppl2c (signal peptide peptidase 2C): Sppl2c<tm1.1(KOMP)Vlcg>/Sppl2c<tm1.1(KOMP)Vlcg> PMID:30733280
- Tasp1 (taspase, threonine aspartase 1): Tasp1<tm1.1Jjdh>/Tasp1<tm1.1Jjdh> PMID:24176642
- Tbpl1 (TATA box binding protein-like 1): Tbpl1<tm1Rgr>/Tbpl1<tm1Rgr> PMID:11352070
- Terc (telomerase RNA component): Terc<tm1Rdp>/Terc<tm1Rdp> PMID:15893973
- Wfdc15a (WAP four-disulfide core domain 15A): Wfdc15a<em1Ohbo>/Wfdc15a<em1Ohbo> PMID:39222051
- Zmym3 (zinc finger, MYM-type 3): Zmym3<em1Hncs>/Zmym3<em1Hncs> PMID:28661483
